Organism: Homo sapiens
Source: ChEA3 tissue library, fibroblast
Content: genes co-expressed with the factor in samples of this tissue

Co-expressed genes (300):
ZBP1, MTHFR, PRG2, L3MBTL4, RHBG, MTCO1P53, CD38, CCNP, PNISR, UPB1, MTND2P24, LAMC3, POLR3K, EEF1DP3, RP11-1109M24.13, HES2, PRKCZ, NAP1L6P, SLC9A4, LAX1, APEX2, ZNF101, LAG3, UROS, NPAP1P2,
POLR2M, CLDN19, AC113404.1, KCNT1, TBC1D20, RP4-796I17.5, SYT17, NEDD8-MDP1, MAGEA10, SLC25A41, WDR59, RP11-820K3.3, HEATR4, GALNT9, EFCAB5, RP11-574E24.3, DOCK8-AS1, HNF4G, NICN1, DNAAF10, FYB2, PHF12, PSMB7, COQ4, SLC37A3,
LILRA2, BIVM, DGCR8, VAX1, CTD-2528L19.3, GIMAP2, RADIL, ZNF577, TOX3, LRTM2, RP11-542C16.2, TMEM116, SVOP, PCDH11Y, ZNF704, OR10V3P, FHIP2A, RP11-209M4.1, ADGRF2P, HGSNAT, CCZ1B, BTNL9, UNGP1, GEMIN6, AGPAT4,
KLB, ANG, PEX16, PLEKHG3, TBX19, ZNF575, SPMIP8, BRCA1, SERBP1P1, NUFIP1, ACSBG1, ZNF670-ZNF695, STEEP1, PADI4, SLC19A4P, APOBEC3A, OLA1P2, F8A1, NIBAN3, SLC35G5, FBXO46, TESC, NMNAT1, EIF1AD, C19orf25,
GPR65, B3GALT5, RP11-58E21.1, GOLGA8B, ERICH3, APELA, CASQ1, GSDMA, CEP135, FANCE, KCNAB3, DHFR2, PLA2G6, DENND4C, ELAVL2, SLAMF6, MALSU1, RPSAP36, CLNK, CCDC30, PCDHA9, MAST1, KREMEN1, MGC2752, NUDT6,
CNGA1, ASCC3, HSPD1P6, RSU1P2, TMC7, CRYGS, RUSC1, TAC4, SLC3A1, PTK6, RBM3, WDR73, MIA2, XRN2, RP11-331G2.6, OR7E94P, CTD-2192J16.17, IQANK1, ZNF644, WDR7, SH2D3A, SPG7, AD000671.6, SSX5, ATP2B2,
PLA2G2C, RP11-791G16.2, KLF5, SLA2, PALM, ZBTB3, MRPL48, RP11-428G5.7, EXO5, KIAA1614, OCLN, BCAM, MYO18A, BICRA, RP11-809N15.3, PLA2G4E, NLRP8, ADGRD2, EXOC3L4, ZNF257, RP11-1109M24.14, MC2R, ZNF232, CCDC122, NME6,
RP11-570L14.1, PRKXP1, KCNB1, ICAM2, STX8, DNAH17, PDHX, ZNF850, PLEKHH1, AARD, TUBB4A, CDC20B, UBE2L5, MAX, PPRC1, RP1-217P22.2, ZNF43, PCDH11X, AUNIP, MRPS31P5, KCNG4, ARHGAP42P4, ARHGAP28, CRACR2A, C19orf47,
LRRC25, TNRC6A, ABO, SDE2, PTCD2, ATP6V0D2, GSTT4, CEACAM8, ATP6V0A2, KCTD19, SENP8, RPL26P19, ATP5MF, MED15P9, TMEM108, CTD-2179L22.1, SRL, COX19, MSH5, NBPF11, MILR1, ARHGAP42P5, CCDC28A-AS1, MYL10, EHMT1,
TMEM236, ZNF621, ZNF829, RSPO1, IRGQ, SUN3, BHMT2, SNRK, H3P16, CTD-3088G3.8, TMEM145, INTU, DNAH2, LSAMP, LRRC36, KLHL8, CEP78, ZNF292, ANKRD26, BORCS7, LMX1B, DNAJC12, NLRP12, ANKRD44, SIN3B,
FHIT, PRKN, NRDE2, SCN1A, RPL21P122, KLHL26, CLN3, BPIFB1, GOLGA8R, CALM1, COL9A1, AP003068.18, HHLA2, SPN, CDPF1, CARD14, NUCKS1, NPAP1P3, ZC3H12B, NAV2, PRKX, PRPF40A, STKLD1, CLEC3A, BDH1,
RP11-44D5.1, SMOC1, FAM153B, TMPRSS11BNL, C2orf92, PLEKHD1, RPS6KA5, ZNF85, PKP2, ZNF876P, PRKRA, OTUD6A, SLC67A2, TESMIN, ZFAND4, CIAO3, RP11-270M14.1, ANGEL1, GTF2H2C, HRK, TMC4, IMMP2L, TMPRSS2, PIGA, PXMP4

Transcription factor: ZNF587B (zinc finger protein 587B)
